PMC5538434-supp Gad.296640.117 Supplemental Table S1.xlsx-S1B-Table S1B Genes Down Regulated In PRKCI Expressing Tumors Compared To Normal FT Tissue PRKCI
Homo sapiens, Enrichr library Rummagene kinases

Study: PMC5538434
Set type: gene sets mined from supplementary tables of open-access papers
Resource: https://rummagene.com/

Genes (1155):
DDIT4L, NPHP1, DECR1, ABHD4, AK7, USP11, TIMM21, PYROXD2, ARMCX5, CIBAR1, CNMD, PACC1, DCAF4L1, ARMCX2, DCDC2, TXNIP, GPRASP2, CDADC1, ZNF644, ARHGAP28, MAGED1, RPL5, CFAP300, SDHA, NME5,
GLB1L3, SMIM14, FAHD2A, CRYL1, SESN1, SNTG2, CLDN15, SIRT5, ZMYND10, SFXN4, RIMKLB, OGFOD3, SNCAIP, ADH1A, KCNMB1, PRPS1, IFT43, MLIP, OMD, IGFBP6, IFI27L2, ELOVL6, SPATA33, SPAG8, DHDH,
TRPC3, OPLAH, CAPS2, ATP5MF, MAK, HIBADH, TULP2, ZSWIM7, CPLX2, PDGFD, PRCD, FBXO21, ZBTB8B, CCDC62, IFTAP, KLHL13, FAM47E, TSR2, PPP2R2B, CYP19A1, DYNC2H1, CIDEC, LRRN1, GAS2, OSCP1,
GPX7, TLE6, HOXD4, LHX9, RGS2, PPARA, MLF1, AKR1C4, RDM1, IFI27, TMEM150C, BOC, ANO4, KCNAB1, ADGB, MCRIP2, DMAP1, IFT80, TTC3, ZNF354B, HOXD8, RPS6KA6, CCBE1, RBPMS, PANK1,
ACAD8, DCAF4, METTL23, ECHS1, NAA38, CFAP251, IFI27L1, GREB1L, KCNH2, NEK5, ZDHHC1, HOXC8, ZNF248, SMIM5, COQ2, PIGP, SFRP4, ZNF474, SLC22A17, EPHX1, NR1D2, BNC2, KBTBD3, SMIM26, NXNL2,
TCEAL1, ZNF672, RHEBL1, STK26, FSHR, PCMTD1, CFAP126, KXD1, ETFRF1, CTSF, CHP2, HADH, DNAJA4, KCND2, VLDLR, CD34, PABPC4L, OTUD1, GATB, FHIT, ADIG, AOX1, HAO2, BCHE, ZNF595,
ECH1, FGGY, SMIM8, TSPAN2, BCAR3, PDE1A, UPK1B, ABLIM1, B9D1, CFAP276, FBXO16, NDUFB2, SMO, ACTR6, SATB1, MICOS13, ARMCX5-GPRASP2, PLSCR4, CFAP161, ABI2, PDP1, KHDRBS3, BMP2, ABHD14B, ALDH9A1,
IFT74, PPP1R26, ALB, GRTP1, BBS4, RABL2B, SSBP2, SORBS2, ATP12A, MTCL1, PPP2R2C, ADHFE1, MED31, GATA4, CDHR3, SLC4A3, SEMA5A, MAPKBP1, CDHR4, CRIP3, TMEM255A, HTATSF1, HSD17B10, GTSF1, ZNF35,
UCHL1, GLI1, CD1D, SSPN, CPA3, CAT, ZNF551, SMARCAL1, ECI2, TRDN, LRRC34, PLEKHA8P1, KCTD14, DRC1, BCKDHA, CRY2, HOATZ, ZFTA, LHCGR, HMGCS2, HYCC2, FDX1, RSPH4A, BBOF1, S100B,
PDE8A, KITLG, AMHR2, NRCAM, IRX3, ZNF490, DCAF4L2, BCKDHB, PPIL6, GGPS1, FBXO32, DIRAS2, PWWP3B, DIXDC1, ZNF569, GSTZ1, AK8, KCTD2, RABAC1, SNAPIN, ADCK5, NDUFS5, AGT, CDIP1, GABRA3,
GOLM2, CSRNP3, ATP6V0E2, BDH2, TTC16, SCAP, ID3, MAP1B, GSTK1, SIRAL2, FHL1, SIRT3, MMRN1, HSD17B8, MYBPC3, MNS1, AKR1C2, KLF15, TET1, ANKRD46, DIABLO, METAP1D, SCG5, APOC3, CALHM5,
TXNDC2, NDUFAF1, FAM81A, GATD3, THUMPD2, ABAT, CFAP68, SHISA6, RIIAD1, TENM4, PON1, SIAE, WDPCP, PNKD, SNCG, DNAJC19, ABHD3, SIX5, UBXN2B, TWSG1, MTERF3, CAMTA1, SDHB, ZSCAN18, AMY2B,
ITIH2, TMEM216, ACYP1, RDX, PTS, TST, WDR82, ZNF367, SLC16A9, EML1, PELI2, MSRB3, ARL3, MGST1, PRR18, VXN, IFT20, TAF9B, MGARP, NDUFAF2, DPF3, TCL1A, NCALD, UNC45B, NGLY1,
BLOC1S1, CYP2B6, RO60, PIH1D2, MYL4, CCDC90B, LGR5, MCEE, ZNF718, CAPSL, CYP2S1, YPEL2, CCDC181, ACADSB, SMARCD3, PRLR, TMEM205, ZNF385B, SEC14L3, IGIP, DYNC2I2, IRAG1, CACNA1A, IDH3G, SCARB1,
NAP1L2, SGCB, CLXN, DHH, ZNHIT6, ARL4A, MYOC, SLC25A18, CMBL, ENPEP, ZNF277, UPK3B, AQP8, LY6H, POP4, ACAA2, LPIN1, ZFYVE21, PPP1R14A, MTLN, ATP13A5, PIK3R1, TCF23, GSTT1, BCL2L10,
SS18L2, EID1, PPM1K, EFCAB10, UMODL1, ASIC2, SCRN3, NDUFAF3, ADCY9, HLA-DOB, LIPT2, ART3, MARK1, TSEN2, CNPY2, MCF2, ELMOD1, SUOX, YWHAQ, ZNF728, ZC3H6, TRIM32, NPR2, LYPD6, PDCD4,
EFEMP1, AMY1A, INTS6L, HAUS7, TBX2, IFT54, TCAF1, KLHL4, RPL22, ADIPOQ, DPY30, SAXO2, PRDX3, COLGALT2, MINDY4, PCP4L1, DNAH12, SCAPER, TENM3, GUCY1B1, KATNAL2, CST8, FAM161A, CHCHD6, CACNB2,
USE1, ARL6, RTL8C, ADGRG2, KIF9, TSC22D1, PABIR2, DBP, DOCK9, KLHL23, DNAJB4, FXYD1, RAB33A, CBS, DOC2B, ENHO, HACL1, IFT27, IFT38, GNAI1, ZNF383, SLC14A1, IAH1, PRKD1, PDS5B,
MORN1, ARHGAP5, TSHZ1, DRC9, LRP11, ABCG2, CDKL4, ANAPC13, SALL2, MYOM1, IRX5, RTL8B, LDAF1, TMTC1, FLRT1, TASP1, OOSP2, FAM171B, CIDEA, REN, FGF13, MPP3, SMIM1, ZNF23, RPS6,
PNCK, IVD, MATN2, BPHL, TPPP3, GULP1, HADHA, DRC3, COA8, RSU1, RPGR, FAM216B, CFAP263, FAM229B, TRIB2, SPATA7, LRRN4, CAV1, DNAAF11, RBBP6, PJA2, RFPL4AL1, ZNF667, SPAG6, LMOD1,
PDK4, SLC38A5, CYP11A1, MTFP1, MAGED2, NET1, MRPL58, RERG, BBS7, PGBD5, TLCD1, MLXIPL, IFT81, EVI5, OSBPL1A, ATOSA, TSLP, DNAAF4, KHK, BTBD3, FNDC7, EFCAB12, GLO1, GPAM, FOXL2,
CCDC107, DNAI2, RSPO1, ORC5, NDUFA5, HOXC6, KIZ, CHST4, RIMOC1, RAI2, NRN1, ADK, FADS1, ZC3HAV1L, ACOX2, BPIFA3, PKN2, MTCP1, PM20D2, TMEM17, ZNF708, IGFBP5, AKR1E2, SOD1, CFAP36,
DYNLRB2, FOLR1, SLC47A2, SMPX, APOA1, GPR155, WASF1, IRS1, LRRC36, ZG16, MN1, RETSAT, EDNRB, ANO1, BEX2, FUNDC2, ACAT1, SPACA9, AKR1C3, EDA2R, CFAP141, CEP126, IQCB1, DMAC2L, FOXJ1,
ZBED5, CD151, TMEM35A, ECHDC2, ALDH1A1, GLB1L2, ESR2, RSPH10B2, PFN2, HINT2, RHBDL1, OBSL1, GNG13, MANF, SYTL4, CA3, TUT4, KCNU1, ERICH2, FRAS1, RFPL3, PLEKHD1, TCEAL9, CHURC1, PLXDC2,
FAM241B, INHBB, SDF4, BAMBI, COX7A1, SLC38A3, PJA1, DZIP3, LYRM2, UPK1A, MEX3C, TBC1D32, DYNC2LI1, MMUT, UQCC3, IRAK1BP1, CFAP210, ADGRA3, DERL3, OOEP, RFPL1, OVCA2, RPL15, RGS7, DEPTOR,
UQCRH, ZNF32, DNAI1, PRRG3, NQO2, GRHPR, TMEM242, MYH11, PKIA, SEMA3C, RBPMS2, FGD1, POLN, NUBPL, MTERF2, STAR, ATRAID, CRISPLD1, BTG4, TMEM107, TEF, MKX, BBS1, HEY2, DIPK2A,
MSRB2, SPINK4, LTBP1, NEU3, PRKAR2B, CFL2, TNNI3, LTBP4, NSMAF, ACOT13, ALKBH7, ZNF711, KANK4, AAMDC, CYP2E1, NAP1L3, CCDC157, ZCCHC3, MAOA, MPDZ, ARSB, ZBTB20, AMY1C, ZFP2, TRIM62,
PPM1E, ZMAT1, ZC2HC1A, INHA, MORN5, HPGD, GJA1, CACNA2D1, UQCRHL, NENF, RNF112, GAMT, TANC2, PCCA, VIT, ARHGAP29, SDSL, PGM2L1, DRC11, GUK1, RASL10A, TMEM212, DNAI4, SPA17, PRDM5,
EPHB6, F8, ECHDC3, ARMH4, NDUFA1, NEO1, EVC2, NR0B1, SARAF, NT5C3B, UBE2N, GSN, ACADM, HSD3B2, KCNE2, ARHGAP6, IMMP2L, ZEB1, NAP1L5, LETMD1, IDH1, RTL8A, PECR, ZNF275, LGALS2,
PAIP2, PDE5A, DNAJC15, PDIA4, TUBGCP5, LIPT1, ZNF429, LAPTM4A, NME3, PIERCE1, H1-8, COBLL1, ORC3, HEPH, FAHD2B, ADH1B, PCP4, JAM3, TM4SF5, ZNF449, MFF, AFF3, RBM4B, DLC1, LRRC23,
TOM1L1, WT1, PPARG, BBOX1, GPRASP1, ZNF90, SERPINB6, MRPS17, NDUFV2, TMEM184C, ANKRD42, HSPA2, CLDN22, AKR1C1, RSPH9, SMOC1, B4GALT4, ZNF878, TMEM8B, FAM107A, DAW1, SYNM, PINK1, DRC12, DNAJB13,
AMY1B, PHPT1, ICE2, RASGRP3, TMEM218, MRAS, PLXNC1, DEFB119, RAB6B, STAG2, DOCK4, GSTT2B, GINM1, SMIM11, GPC3, ARMCX1, HSD11B2, SYT7, TGFBR3, FAM13A, RMDN2, CHEK2, ARMC3, RELN, CCDC28B,
AMY2A, SVIP, ZNF726, P2RY14, GREB1, GNB5, RTL6, EHBP1, SDC2, MDH1, NCKAP5, LMCD1, CFAP418, LBX2, ALDH6A1, GSTT2, MGST2, ATP1A2, KANSL1L, NICN1, P2RX6, SLC25A23, ABHD14A, NEGR1, PCDH18,
FAM47E-STBD1, CMA1, IGDCC4, ZFPM2, RHOBTB1, NR1H4, GUF1, CFAP52, TRIL, UBXN10, GDF9, CALML4, EPDR1, MORN2, NR5A2, PPP1R3C, SPATA24, TTC8, HTRA1, FBXO36, GPSM1, EPHX2, DLEU7, NDRG2, TRPC4,
FERMT2, TMEM100, METTL24, NKIRAS1, EFHC1, CFAP65, INMT, USP2, SDHAF4, SCRN1, DNAH9, FYN, CETN2, IFT88, HOXA5, HOXC4, DMD, TEKT1, TDRD5, DNAI3, FADS2, CHCHD7, BBS5, SOCS2, NOP10,
ATP6V1C2, HLF, PDLIM4, ENO4, PCMTD2, PHF13, LYRM4, KCNK2, SLC7A4, CETN3, REEP1, MTX3, CITED2, OSGEPL1, FKBP3, MPPED2, MRPS31, SOX12, EEF1AKMT2, ZHX1, AP1S2, ECM2, SLF1, MYLK, DNAH2,
KLHL7, ELOF1, ZNF117, SFT2D3, SENP7, ARSK, WDR86, GHRH, PLEKHA8, MAOB, GPX8, NIT2, SYNPO2, ALDH5A1, SMARCA2, ST7L, TCEAL8, ST3GAL5, SMOC2, AKAP7, ASGR1, TMEM232, NAALAD2, TDRP, PFDN5,
HSD3B1, HPGDS, SLC25A35, TMEM230, CNTLN, SRBD1, RSPH10B, COASY, ARHGAP18, DTYMK, SRP9, FMN2, CFAP57, HSD17B1, ITPR1, SH3BGR, CCDC17, CPE, OVGP1, CAVIN2, CCDC3, DNAAF19, MEX3B, CERS4, PHYHIP,
ELOVL2, P4HTM, ATG10, ACTR3B, CCDC39, FH, CYB5A, NDN, LDB2, FAHD1, NDUFB11, MEF2C, ANKRD24, KCNMB2, DCTN6, STMND1, MCCC1, SERPINB9, MAP1LC3A, ECI1, SPIN4, RFPL2, SMARCA1, BBS2, HDGFL3,
BMPR1B, ODAD4, MIER3, JAKMIP3, ZDHHC2, ETFB, NINL, PBX1, GAS6, RSPH14, TTC29, CHST8, NFIA, ZMYM4, TTC23, FDXR, SLC26A7, ETFDH, WDR35, MBLAC2, ODAD2, TSNAXIP1, ZNF716, PRKRA, SLC1A3,
ZBED3, ATF2, RARRES2, ABCD2, TM4SF1, TP53INP1, CRIM1, MBOAT2, PADI6, ME2, FEZ1, HIBCH, BACE2, PTGR3, CFAP184, CLEC10A, TMEM47, CFAP45, ZNF732, LRRC2, TSPYL5, HOXC5, POGLUT3, DYNLT4, CA14,
PSEN2, CPQ, ZP3, ASRGL1, CALR3, DGUOK, GUCY1A1, CYP27A1, EBPL, SCN7A, ENOX2, UBE2NL, CCDC40, SGCE, SPAG1, QDPR, NDUFB5, ID4, PAK3, ISOC1, IFT57, GLT8D1, CFAP95, AASS, AS3MT,
CCDC30, AR, MYG1, KLHL29, ILDR2, SNAP91, ZSCAN26, SUPT3H, SUB1, RETN, PCBD2, RFPL4A, FOXP2, PLIN5, GPM6A, DDO, FOXO1, MGMT, RECK, FAM216A, NDUFA7, IL20RB, POLR2I, PTGFR, ZP2,
TEKT4, CDPF1, PKD2, QPCT, GSPT2, CCDC141, PSD, MDH1B, CC2D2A, ANGPTL1, DNALI1, CFAP70, CFAP91, NR5A1, APOA4, ADH1C, OGN, PACRG, TATDN3, COMMD6, PEX2, RABL2A, BLOC1S5, ACCSL, RSPH1,
B3GALNT1, BCL11A, NLRP14, CFAP299, LGALS4, NDUFC1, RPP25, PPP1R36, COX6B2, MYL9, RCN1, ME1, KLHL8, TMEM25, BICD1, GLOD4, ZNF462, H2AZ2, DRC2, TPD52L1, DPYD, NDUFA3, MAGI2, TFPI, PTPRD,
TIMP4, ACAD11, COMMD1, BTD, AKAP14, ENKUR, TBC1D19, ATP1B2, BEX1, CMSS1, ZMYND12, ITIH5, FGF1, NPPC, ARL13B, STBD1, SLC47A1, TSPYL4, DZIP1, SRSF7, AGR3, NDUFS4, KCNF1, CD200, CFAP43,
TSACC, ABCA5, TMEM86A, CARHSP1, NDUFA6
